H3K4me1_Peripheral Blood Mononuclear Primary Cells
Homo sapiens, Harmonizome dataset Roadmap Epigenomics Histone Modification Site Profiles

Set type: histone modification site profile
Association: gene-histone modification site profile associations by modification of histone near gene in cell or tissue
Measurement: histone DNA-binding by ChIP-seq

Genes (1433):
EOLA1, TMEM38B, H2BC18, H2BC8, ITGB8, INPP4B, VSIG10, DAAM1, HACD1, NEK3, ACP6, HAUS1, PABPC1, RRP7A, TGM3, FAF1, ICAM4, GPRC5A, RRN3P2, CCNQ, VEZT, ZNF613, SSR1, B9D1, CPXM1,
ZNF551, HLCS, MRPL39, LOC100270804, FDXACB1, MTSS1, GPR156, ANAPC7, R3HDM1, CDKL2, B3GAT1, PSMC1, RPS2P32, CABLES2, TMSB15B, LDLRAD4, NDUFB11, ING3, ALDH5A1, TSPAN16, PELI2, FOXD1, ZNG1B, ZSCAN31, ZNF75A,
ACER2, ZNF793, MIR600, ARHGAP12, KRT5, AHR, POM121C, USP31, TMBIM4, SLC39A8, CBX8, HLX, FAM86EP, SLC9A8, CNST, HMGB2, ZNF671, ECD, YTHDF1, WIPF2, KLHL2, FTCDNL1, DIS3L2, SIRPB2, NIT2,
SIKE1, CCDC122, DLG1, CYP4F22, FRAS1, ZNF544, DENND5B, ZC2HC1A, KRABD4, GPR176, TGM6, SLC25A27, AFAP1, BAHD1, FKBP9, SEC14L5, JRKL, ACOT6, ZBTB5, ZNF443, ANK3, NUBP2, EMC2, TTC36, KRAS,
ZNF234, COA1, LOC648987, ZNF219, ZNF433, MOSPD2, CD109, ZNF600, CLP1, CNN3, ZNF594, LOC100128398, DNAAF9, PCED1A, GLE1, ZNF548, BOLA1, WWC2-AS2, PLSCR1, ZNF41, FUT3, KLHL24, PRKCI, AUTS2, CYRIB,
PLLP, SREK1, BCAM, TMEM115, BRIP1, RBBP8, ANXA5, TRIM56, PJA2, ELP4, POLE3, ABHD3, VPS54, CA6, NMD3, CYRIA, CEP44, LNPEP, ZNF257, GXYLT1, PRKAR2B, RAB2B, TBX6, MTF2, IFT70B,
CD101, ANKRD46, EXD2, GRIN2D, IFNGR2, EPHX3, WDR17, KLHL27, GLCCI1, WHAMMP3, MIR933, ZNF674, PIN4, ATPSCKMT, ADCY9, PSMA3, STK11IP, MEF2A, SLC38A7, BPNT1, ETV5, SPPL3, MTPN, ARPC5L, HACE1,
AKAP8, GUSBP2, EMD, ZNF141, AMDHD1, INPP5F, EXOSC3, SNRPC, RPGR, TRMT2B, MIR2110, BRCA2, ERRFI1, PHOSPHO2, NUDT15, RMND5A, MYO7B, ZFP37, CLCN3, SET, PLK4, CA13, CTNNA1, DNASE1, LHPP,
H2AC14, MGAT2, NPHP3-AS1, HSPA4, RBM10, FGD6, SAV1, MAFB, METAP1, EFHC2, TMEM168, MRS2, DEK, ZNF470, APP, DZIP3, SCARNA15, FAS-AS1, FAM110C, ARRDC3, UBLCP1, SWAP70, ELMOD2, LRRC8C, INGX,
LINC00652, ENPP4, MTMR6, GPR25, CXCL3, CEP20, TRIM37, UQCC4, KBTBD6, ODAD2, MRPL57, TRNP1, LOC100288974, RMND1, HSPB2, ZNF491, BZW2, ZNF222, TCEANC, SGTA, AMHR2, TSC22D1, ZNF10, PSMC4, SAP130,
ZNF331, SLC35A5, RIT1, HTRA1, JHY, FAM171B, LONRF1, TXN, RAB23, AXDND1, GLIPR1L2, ERAL1, ORMDL1, CETN4P, SUCLA2, SLC17A5, ZNF254, TLR3, CCNL1, ATRIP, FBXO48, TTC14, IL12RB2, HIGD2B, BASP1,
NTNG2, ZFAND6, AMOT, TMEM65, H2BC7, PON2, ABCG1, PI4K2A, RBMS3, MIR298, POU5F1P3, ZNF880, TTLL1, TEX9, ZNF503, RNF2, LRIF1, PMS2P5, LAPTM4B, ARHGAP4, ASAH2B, C17orf58, SUGT1, MIR4785, HPRT1,
ZNF630, ABCD1, BASP1-AS1, CYP39A1, MIR31HG, RRN3P3, ZNF529, HSP90AB1, UQCC5, SPIRE1, ABRAXAS2, SMC2, SLC35E2B, CD69, CYCS, DGCR8, YAE1, ZC4H2, ACOT4, LOC100131564, MTMR11, RPH3AL, CCDC57, SOAT2, SNORD100,
PPM1H, ATL2, SLAIN1, NME3, GVINP1, MIR152, HES5, C14orf132, ZNF81, ILKAP, EEF1A1, EHHADH, WDFY4, TPRKB, ADAT1, GOLPH3L, ZBED6, RAB24, ANKRD29, CCNE2, ELP1, RFK, SPDYA, AP1S1, RBM22,
CALCA, SLC25A45, CMPK2, RPL10, C7orf57, RASA1, GTF2E1, LCA5, ITGAV, COMMD3-BMI1, TTC8, LCORL, GDF9, FUT8, PPFIBP1, RCN2, AK4, OARD1, ATP5F1A, COX10, TERF1, CEBPB, ZNF773, UROS, HLF,
ZNF25, STOM, LINC00092, BICD1, HSPA6, EXOC8, ZBTB1, PRDX4, ZBTB35, BTN2A3P, NKIRAS1, SPATA17, CFDP1, RGS5, TBK1, KCNMB4, PPP1CA, PEPD, PRIM2, GOLIM4, LYZ, DTWD1, RIBC2, INPP5J, ARHGAP22,
TRIM17, RAD9B, TMEM140, SCCPDH, BEND6, MICU3, ENPP5, RP2, DDX20, ADO, KCTD3, GAS2L3, IFT57, IFIH1, LOC389765, GRAMD1C, RPL39L, RANBP2, PPWD1, ZNF155, CEP70, ATAD2, TLR1, WDR13, RAB28,
TMSB4X, ELOF1, VAMP7, ULBP3, PRR25, LOC100240735, KHDC1, ZNF140, MSLNL, CCDC13, MAPKBP1, EPB41L5, NFATC4, FAM131B, CCDC25, ZNF503-AS1, ERBIN, CDKN2A, CDK19, SPDYE4, NSMF, CEP135, SNORD53, CTSK, MYO18A,
USP32, WDSUB1, REXO1, FCHO2, LOC100130950, RGPD8, PIGA, DCBLD2, ARG2, DMC1, NEDD4, MIR3153, JAZF1-AS1, KDM7A, EBLN2, DRC2, WRAP53, STXBP4, AGL, PRELID2, HTATSF1, EPC2, TJP2, PCNX2, PEX1,
SNORD88C, G0S2, ZNF132, USPL1, RPS6KC1, SIGIRR, CDK16, CWF19L1, MIR4727, ARRDC4, ALS2, DCLRE1A, MAPK6, ZNF586, ATAD1, SFSWAP, RAB40B, KLHL20, GPR63, MACIR, CCDC121, ZNF226, RWDD1, NAP1L3, MMP14,
RASAL3, VMA21, SCYL2, B4GALT5, MCCC1, DNAJC18, HSPB2-C11orf52, PHF14, LDAH, ICA1L, RPL23AP7, VTRNA1-1, ARHGAP5, H3C8, MYO15B, ATG14, NIF3L1, FHIP1A, GNGT2, MCMDC2, PKD2L2, ANKRD31, IMPACT, TOGARAM2, OSBPL1A,
TSHR, RABL3, SEPTIN7P9, MIR1322, ZSWIM6, LOC100134868, RUBCN, NAT14, ZNF605, GPX7, MIRLET7E, SDE2, HABP4, ZNF45, SNHG7, MIR1227, PSPN, CLK4, NDUFB5, ARL4A, APOBEC4, LINC00304, LOC642361, ADAM22, TAF9B,
SETD7, AOPEP, QTGAL, KLHDC10, MINDY3, SNORD50A, TBXA2R, GCC2, NUDT12, ISM1, CWF19L2, CDKN3, CDHR2, ZNF562, LOC220729, MIR3690, ZNF568, MIR3665, KLHL36, PTK2, STK17B, LOC643923, MTIF2, THOC3, LINC02897,
SAMSN1, STYK1, ARHGEF37, PSMG3, H3C11, PAM, HNRNPA2B1, LOC100126784, NCK1, RANBP10, MRPL58, GALNT3, C9orf85, AHCTF1, VPS50, TFIP11, GPHA2, TUBGCP4, CALM2, FKTN, DARS1, LRRK2, HCG26, MICU2, FKBPL,
GCC1, DLG2, MIR4453HG, ARL6IP4, CRTAP, ZNF571, CIAO2A, HOOK1, ACADM, SNORD37, ATG5, TMX4, IRS2, CSF2RB, TXNDC11, RCC1L, FAM241A, ZNF154, CEP83, SPRED1, EIF2AK4, TIGD7, PKN2, LOC344967, PRDM8,
LGALS9C, DHRS4-AS1, FMN1, DYNC2H1, RCOR3, USP48, GRK2, MT1E, RADX, GOLGB1, LHFPL2, NAP1L5, INTU, FRMD4B, INHBB, PPIL3, SOBP, HTATIP2, GIPR, GALNT4, PATJ, OPA1, MTRF1, ZNF321P, RANBP9,
WASHC2A, RTF2, UBXN6, FPGT, SUMO3, PRELID1, GLA, DUSP19, ZNF221, DIAPH2, PGAP1, SLC4A8, FPGT-TNNI3K, ZNF543, STAG3L2, MRPL13, AK5, HELLS, PHF12, RCN1, GPT, OTUD1, LOC401320, HENMT1, HEYL,
ANXA7, DNM3, ADPRH, RERG, GPAM, INSC, KBTBD7, LRRC8C-DT, MYCBP, GPER1, IL1RAP, CFAP210, KLF4, EFCAB7, ST8SIA6, SEC22A, BBIP1, TRAPPC12, RNF212, PPP2CB, GPC2, APLF, AK8, GTF2H2C, ZNF280C,
MIR4795, TOX4, NME2, ZNF215, AIG1, NUF2, TNFRSF11A, INTS8, KCNQ5, NOPCHAP1, RANGAP1, TMTC2, KRT18, ZNF816, LOC728752, MATCAP1, M6PR, TRPC1, UTS2B, TNKS2, TMEM106B, WDCP, FN3K, CYP51A1, BCL2L10,
ZNF230, NR4A3, SPC25, ITGA1, UBE2R2, PARVA, COMMD8, ZFAT-AS1, MOSPD1, NPTX1, ZBTB20, DYNLT1, BCAS2, CKB, ABI2, TMEM191A, ZNF703, HGSNAT, C1QTNF3, BBS12, DOCK4, GFUS, THOC5, ITGA2, SBK2,
BTBD3, STPG2, RGPD5, RAI14, H2AC25, AMIGO2, CLCN5, ACOT7, EPS8, DENR, FKBP5, IFT88, ZNF286B, CFAP299, RBBP7, MRPL16, DYNLT3, HILPDA, C6orf120, LOC284798, CCDC42, GSTCD, MARCHF3, ZRANB3, PARL,
WDR18, SNORA33, C15orf40, MYO5A, ZNF559, ANKRD36BP1, ANKRD36, SLC35G2, TRIM3, RBM48, FBXW11, ZNF816-ZNF321P, APEH, TLE1, ZFP69B, CTTN, NDUFA8, TEKT4P2, ZC3H6, INTS10, SMG8, TFPT, PRR5L, DCP1A, ZNF572,
ABHD17B, TRAPPC5, JAG1, UTP14A, RNF135, MAFK, SPTLC1, NBEA, DNAJC19, ZNF286A, LINC01816, PRKACB, NHLRC2, LRRCC1, HMGN2P46, APBA2, MIR4260, LGALS17A, CCDC85B, COG3, PPTC7, PBX3, RPP25, ZNF432, CCNYL1,
CANX, PID1, MSX2P1, WWC2, NFIC, BMS1P4, H4C2, GAS5, SLC16A1, FZD6, NAP1L1, PUSL1, CSTF2, MICU1, MIR296, MTHFD2L, NEXN, RBM3, VWDE, DPH5, VIPR2, NDUFAF1, NIPSNAP3B, GPRASP3, ERCC2,
ATXN7L1, GPKOW, MAGEH1, MTHFD1L, RNF146, ZNF615, IFT70A, SLC36A4, TMEM150A, CIMIP5, TXLNG, PPP6C, MTA2, DENND1B, LYPD3, SNORA80B, TXNRD3, SNORD74, POM121L2, SNORA65, ZNF486, C10orf67, CDK5, IMMP1L, PRKAR1B,
CFAP43, THOC1, GGNBP2, WDR27, FARS2, HEBP2, CTH, ZNF585A, SFR1, MGAT4A, PTDSS2, ZNF573, VPS16, MORN5, DDX11L2, NDUFV3, ZNF774, ATG10, IKBIP, RBM27, ENPP2, ANXA4, TMEM216, MTMR2, TVP23B,
TIMM29, ZNF419, ERO1B, JPX, ALDH2, UBXN2B, ACVR2A, IQCH, SNORA5B, PFN2, RASL11B, CASS4, TSC22D3, CRYZL1, PRPF19, BCL11A, HAR1B, ZNF426, FAM86C1P, WDR45, TBC1D19, LOC646903, RSRC1, FNTA, NXPE3,
ZNF284, LXN, SPIN2B, STX18, BICDL1, ZNF503-AS2, MTURN, RFX8, UGP2, QPCT, NVL, CERKL, CIP2A, MID2, EREG, GALM, NR1H2, LOC100506023, LINC00574, AGPAT4, DIRC3, CCDC39, MIR1238, AAGAB, CCT5,
UXT, SNORD69, SLC25A5-AS1, HTT, SESTD1, ZNF90, FAM201A, CTBS, AQP11, CLMN, CACNB4, ACVR1, TM2D1, LOC100131289, LINC02210, ST7, EML5, RPL6, AFDN-DT, KIAA1958, ZNF35, MORN3, PSMB8, BBS4, CDKN2B-AS1,
CRYGN, FGF6, ARHGAP20, MIR4434, AP3S1, USP36, PRKCA, SNORA63, AGTPBP1, CCT6B, PLD1, BRSK2, SEPTIN11, APEX2, ANKRD22, REEP4, ZNF84, PSEN1, RNF144A, MIR4733, SMIM20, ALOXE3, MAP3K13, CPNE8, CCDC82,
EDEM2, SLC30A6, HSDL2, NIPSNAP3A, NEDD4L, HMGCR, KANK1, CALB2, IPMK, ZNF701, CFL1P1, ATF4, FAM156A, EPHA1, SAT1, ZNF749, RRAGB, PHYHIP, CPLANE1, ZNF830, ASNS, ARMCX3, TMEM266, NIPAL1, SLC1A3,
EFCC1, DKC1, MPLKIP, HEG1, CCIN, CPEB2, SDR42E1, TRAPPC2B, EPM2A, VPS26A, MAN1C1, C9orf43, DNAJC28, CHIC1, PRKRIP1, NDUFB4, VRK2, TMEM126A, PWP1, SRFBP1, SYNE2, NPC1L1, OSBPL11, CYP2J2, FAM111B,
FAT4, PRDX6, SPMIP10, JMJD1C, COX11, OR1F2P, ZNF566, CEP350, ZNF780B, TELO2, DCBLD1, DGKH, MIR4741, METTL22, TEX261, PTCH1, ZNF85, RPL23, ARMC6, VTA1, RNF32-DT, ZDBF2, STK4, ZNF492, ZNF483,
ARHGAP18, RB1, SLFN13, CPAP, METRN, MYH10, PKIG, COL25A1, ALDH3B1, NAB1, SCML1, RAP2A, MTBP, MIR125A, RBM33, KRTAP10-2, MUSTN1, RABL2A, LINC00160, FAM3C, PCBP1, PTPN1, PSMG1, OLA1, HTR7,
MTHFS, LOC100288069, RBMX2, VWA5B1, SLC37A2, ZFP82, SLC22A13, ITGB3BP, ZNF781, HSPA4L, ZNF527, C12orf42, GAREM1, ZNF204P, HSPA13, CASP3, ADRA2B, PLCXD1, JAKMIP2, PRSS22, MYBPH, TSPEAR, MIA3, TARP, ZNF626,
TTLL7, TIGIT, UPRT, BCL2L14, PPARA, FXR1, ZNF614, ZFYVE16, RUNDC3B, H1-9P, TTTY15, EIF3J, KRTCAP2, LOC100133091, TAF7, RNF32, SH2D1A, CFAP100, C18ORF21, LOC100130238, AFDN, TNFRSF1B, NF1, CCDC138, USP51,
ZNF815P, CTSO, USP10, PHOSPHO2-KLHL23, SLC35F2, SLC71A2, KDSR, SKAP2, PILRB, CD207, KCNAB2, PRRC1, GPATCH2, OR1I1, ACOT9, MRPL54, DISP1, NOL11, CNKSR2, TBC1D8, DDX19B, TMEM120A, NOC4L, NCKAP1, GASK1A,
SHPRH, SIGLEC10, ZNF260, LOC652276, SUGP2, ZNF547, C10orf88, CHM, FOS, DLEU1, UTP3, DHRS7, FAM227B, DCAF4, ZNF585B, CD274, SAMTOR, ZNF530, PMS1, BNIP1, TNNT3, CCDC7, PRMT5, PLEKHA8, PCNX1,
ZNF658, ERCC6L2-AS1, ACYP2, HOPX, CLHC1, ZNF480, EYA3, LOC100130298, MSTO1, MARCHF6, SPPL2A, ZNF850, ZNF451, KARS1, FAHD2B, PIGK, PHF10, CYP2D6, DPP8, HOMEZ, PYM1, SNTB1, PISD, KIF16B, HBP1,
OR51E1, TTK, RALGPS2, KANSL1L, ZNF160, ZNF223, PEAK3, SPSB3, HSPH1, SMIM8, TMEM101, ZNF829, ZNF14, IQCE, FAM234B, ZNF700, CDCA2, RCBTB2, NDEL1, ATG12, CACNB1, CCRL2, DNAL1, ASPM, LRRIQ3,
SETDB1, MLH3, CAPZA2, SLC2A8, DAD1, SPRTN, INTS12, CWC25, WDR93, SNORA4, STON1, ZNF197, ZFP1, NDUFA12, IMPA2, FCRL6, GDI1, ZNF546, MIR1207, CTDSPL2, HSPBP1, ABI3, MARVELD2, ST20, SEPTIN7P2,
PDXK, FAM32A, DSCR9, GPN1, MTRES1, CMAHP, ZNF473CR, SNX2, KIF26B, LUZP6, MAP3K11, HEATR3, AMBRA1, SLC31A2, KIFAP3, RNLS, F2RL1, MGC12916, INKA2, POGZ, RBM12B-AS1, CORO6, TIMM8A, ARHGAP11A, ZNF134,
EGR3, SHFL, SCN4B, TIMMDC1, SNX20, ZNF461, QTRT1, DCTD, ZNF350, ZNF512B, ZNF71, ZNF460, B3GALT4, SCD5, TRIM59, PEX11A, PLXNA3, HNRNPH2, ANGPT4, CIAO3, ZBED8, ZNF365, GSAP, TLL2, PLAU,
STAG3, RIF1, GLS2, HSD52, WRAP73, SPACA6, PDGFRL, XRCC2, RASD1, ZNF845, TPT1, ZNF660, RNASE1, ZNF620, UNC13B, TFB2M, MARCKS, ZNF555, APOBR, PLRG1, MIR3609, CIMAP3, JAK2, ZNF717, FGF23,
AP1S2, PNPLA4, KRT2, SH3RF1, CDCA7, CALML4, CRYM, RPL24, ECHDC2, TLR2, CLEC7A, TTC21B, ELOVL6, CIMAP1C, ZNF256, DMWD, ADPGK, COMMD3, SPTSSB, FBXO5, ATF7, PROM1, TERF2IP, RPL34, PRR12,
GAB1, PTPN22, ZNF138, CLIP4, MAN2A2, ZNF788P, MBIP, NUDT6, HNRNPLL, IGHMBP2, SLC38A6, TAX1BP1, LOC285074, GGT5, PI16, PSIP1, LINC00240, ZNF559-ZNF177, SLC6A20, MRPL21, NFYA, UBE2E2, TCEAL3, PRPF31, MAP1LC3B2,
ZNF846, CFAP69, ACSM3, DDX25, RPS23, NIM1K, MC1R, ZNF304, MALSU1, ZNF420, ACSL4, RPL36AL, NPHP4, AFG2A, MTX3, WFS1, ZCCHC9, DDX51, MED30, TEC, LOC645513, SAMD12, ZNF890P, DENND5A, FTL,
CDC7, RORB, SOWAHB, ANTXR1, GTF2H2C_2, PDE5A, EXO1, ZHX1
